microRNA set: amine transport
Species: Homo sapiens
Database: miEAA, miRPathDB GO Biological process mature

microRNAs (3):
hsa-miR-153-3p hsa-miR-448 hsa-miR-451a
